Curated Gene Ontology annotations of one organism
Evidence codes: IDA direct assay; TAS traceable author statement

oxygen transport (biological process, GO:0015671)
- P83172 (Hemocyanin C chain): involved in, TAS PMID:2620501
- P83173 (Hemocyanin A chain): involved in, TAS PMID:2620501

oxygen carrier activity (molecular function, GO:0005344)
- P83172: enables, IDA PMID:2620501
- P83173: enables, IDA PMID:2620501

Organism: Cherax destructor
